# Brugada syndrome 3

Organism: Rattus norvegicus
Source: Alliance of Genome Resources disease annotations
Evidence codes: IEA electronic annotation

A Brugada syndrome that has material basis in heterozygous mutation in the gene encoding the alpha-1C subunit of the L-type voltage-dependent calcium channel (CACNA1C) on chromosome 12p13.

Associated genes (1):
- Cacna1c (calcium voltage-gated channel subunit alpha1 C): implicated via orthology, IEA based on CACNA1C (Hsa)

Identifier: DOID:0110220
Synonyms: BRGDA3
Parent terms: is a Brugada syndrome
